GO term: neuron differentiation
Species: Macaca mulatta
Database: Gene Ontology annotations
Description: The process in which a relatively unspecialized cell acquires specialized features of a neuron.
Identifier: GO:0030182
Parent terms: is a cell differentiation; part of generation of neurons
Child terms with annotated genes: noradrenergic neuron differentiation (7); central nervous system neuron differentiation (71); hair cell differentiation (18); mechanoreceptor differentiation (24); photoreceptor cell differentiation (19); neuron fate commitment (17); neuron development (478); peripheral nervous system neuron differentiation (3); neuroendocrine cell differentiation (5); dopaminergic neuron differentiation (18); GABAergic neuron differentiation (5); glutamatergic neuron differentiation (5)
Aspect: biological process
Further genes annotated only to more specific terms: 500
Evidence codes: IBA biological aspect of ancestor; IEA electronic annotation

Genes annotated directly (1):
- WNT7B (Wnt family member 7B): involved in, IEA; IBA

Genes annotated directly: involved in, IBA (81):
- NNAT (neuronatin)
- EMX2 (empty spiracles homeobox 2)
- PPP1CC (protein phosphatase 1 catalytic subunit gamma)
- LHX8 (LIM homeobox 8)
- WNT11 (Wnt family member 11)
- INSM2 (INSM transcriptional repressor 2)
- WNT7A (Wnt family member 7A)
- WNT10A (Wnt family member 10A)
- SOX15 (SRY-box transcription factor 15)
- EGFR (epidermal growth factor receptor)
- ACSL4 (acyl-CoA synthetase long chain family member 4)
- OTP (orthopedia homeobox)
- LHX2 (LIM homeobox 2)
- EN1 (engrailed homeobox 1)
- RUNX2 (RUNX family transcription factor 2)
- IRX2 (iroquois homeobox 2)
- RUNX3 (RUNX family transcription factor 3)
- NR2E3 (nuclear receptor subfamily 2 group E member 3)
- WNT2B (Wnt family member 2B)
- RTN2 (reticulon 2)
- A0A1D5RJ78
- RUNX1 (RUNX family transcription factor 1)
- WNT4 (Wnt family member 4)
- WNT2 (Wnt family member 2)
- LHX6 (LIM homeobox 6)
- SOX4 (SRY-box transcription factor 4)
- WNT9A (Wnt family member 9A)
- ID3 (inhibitor of DNA binding 3)
- LHX4 (LIM homeobox 4)
- WNT10B (Wnt family member 10B)
- HES5 (hes family bHLH transcription factor 5)
- WNT6 (Wnt family member 6)
- GSX1 (GS homeobox 1)
- IRX4 (iroquois homeobox 4)
- EMX1 (empty spiracles homeobox 1)
- ERBB4 (erb-b2 receptor tyrosine kinase 4)
- ID2 (inhibitor of DNA binding 2)
- WNT5A (Wnt family member 5A)
- VAX1 (ventral anterior homeobox 1)
- NOTO (notochord homeobox)
- WNT1 (Wnt family member 1)
- SOX3 (SRY-box transcription factor 3)
- NRBP2 (nuclear receptor binding protein 2)
- LHX1 (LIM homeobox 1)
- CASP3 (caspase 3)
- SOX21 (SRY-box transcription factor 21)
- ASCL2 (achaete-scute family bHLH transcription factor 2)
- SNPH (syntaphilin)
- WNT9B (Wnt family member 9B)
- ERBB3 (erb-b2 receptor tyrosine kinase 3)
- LHX5 (LIM homeobox 5)
- LMX1A (LIM homeobox transcription factor 1 alpha)
- LOC710110 (tubulin alpha-1C chain)
- WNT5B (Wnt family member 5B)
- LHX9 (LIM homeobox 9)
- WNT3 (Wnt family member 3)
- MAP2K1 (mitogen-activated protein kinase kinase 1)
- LMX1B (LIM homeobox transcription factor 1 beta)
- LHX3 (LIM homeobox 3)
- F7FL02
- RTN4 (reticulon 4)
- IRX5 (iroquois homeobox 5)
- ID4 (inhibitor of DNA binding 4)
- RTN1 (reticulon 1)
- INSM1 (INSM transcriptional repressor 1)
- EN2 (engrailed homeobox 2)
- ACSL3 (acyl-CoA synthetase long chain family member 3)
- WNT8B (Wnt family member 8B)
- WNT8A (Wnt family member 8A)
- IRX3 (iroquois homeobox 3)
- MET (MET proto-oncogene, receptor tyrosine kinase)
- IRX6 (iroquois homeobox 6)
- IRX1 (iroquois homeobox 1)
- RTN3 (reticulon 3)
- WNT3A (Wnt family member 3A)
- LOC114676216 (uncharacterized LOC114676216)
- VAX2 (ventral anterior homeobox 2)
- ID1 (inhibitor of DNA binding 1)
- WNT16 (Wnt family member 16)
- HDAC6 (histone deacetylase 6)
- ANOS1 (anosmin 1)

Genes annotated directly: involved in, IEA (34):
HIPK2, PRDM12, BLK, FYN, OLIG2, NAV2, CSF1R, NTRK2, SHH, ERCC6, HIPK1, SMARCA1, FUT9, LDB1, ATP2B2, BAIAP2, NIF3L1, PAX6, MECP2, ADNP, RNF112, TUBA4A, NAP1L2, MEF2C, ZIC3,
DPYSL5, ARX, LRRK2, PCSK9, NOVA2, CEND1, OPHN1, ITM2C, CTNNB1

Genes annotated directly: involved in, IBA; IEA (5):
ASCL1, DTNB, ERBB2, SOX11, VXN
